Organism: Homo sapiens
Source: Harmonizome dataset HMDB Metabolites of Enzymes
Set type: metabolite
Association: protein-metabolite associations by manual literature curation
Measurement: association by literature curation

Genes (34):
APOA1, APOA4, APOA5, APOB, APOC3, APOE, CD36, CEL, CES1, CETP, CPT1A, CPT1B, CPT2, DGAT1, DGAT2, LIPA, LIPC, LIPE, LIPF, LIPG, LPL, MGLL, MOGAT1, MOGAT2, MOGAT3,
MTTP, P4HB, PLB1, PNLIP, PNLIPRP1, PNLIPRP2, PNPLA3, PNPLA4, SLC27A1

Gene set: TG(22:0/14:1(9Z)/20:2n6)
Link: http://www.hmdb.ca/metabolites/HMDB46443
